CDHR1 (Homo sapiens): relations recorded in curated interaction databases

CDHR1 interacts with ATP5PO (IntAct/BioGRID) [PMID 30021884]; HNF4A (BIND) [PMID 14988562]; PROM1 (BioGRID) [PMID 18654668]; PSCA (BioGRID) [PMID 33961781]; RYK (BioGRID) [PMID 21875946, 33961781]; TMEM30B (IntAct/BioGRID) [PMID 28514442, 33961781].